Organism: Homo sapiens
Source: Harmonizome dataset GeneSigDB Published Gene Signatures
Set type: PubMedID
Association: gene-PubMedID associations by PubMedID of publication reporting gene signature
Measurement: association by data aggregation

Genes (25):
APLP2, APP, BST2, CD63, CD81, COL4A2, DBI, ENSA, FBN2, GFER, HDGF, IGF2R, IK, ITGA3, L1CAM, NOB1, NRP1, PDAP1, PMEL, PRNP, PTMA, SLC31A1, SLC5A6, STC2, XPR1

Set: 15361835-Table1
Study: PMID:15361835
Link: http://genesigdb.org/genesigdb/signaturedetail.jsp?signatureId=15361835-Table1
